nicotinate-nucleotide adenylyltransferase activity
Candida parapsilosis CDC317, Gene Ontology annotations

Catalysis of the reaction: nicotinate beta-D-ribonucleotide + ATP + H+ = deamido-NAD+ + diphosphate.

Identifier: GO:0004515
Synonyms: ATP:nicotinate-nucleotide adenylyltransferase activity
Parent terms: is a adenylyltransferase activity
Aspect: molecular function
Evidence codes: IEA electronic annotation

Genes annotated directly (1):
- CPAR2_800370 (nicotinamide-nucleotide adenylyltransferase): enables, IEA
